Organism: Homo sapiens
Source: ChEA3 tissue library, other lower GI
Content: genes co-expressed with the factor in samples of this tissue

Co-expressed genes (300):
CALHM6, SIGLEC6, HSD3B1, SP140, BTG1P1, PPP1R2, RP11-756A22.7, KCNJ10, RP11-69H7.2, RP11-481L19.2, TRGV4, IMPA1P1, ATXN3L, ANTXRLP1, RP11-495P10.10, NBPF4, CTC-250P20.2, RP11-100G15.12, HCG27, MALL, RP11-15B24.3, ZNF705EP, ALPP, PHB1P8, HNRNPA1P17,
PKD1L3, RP11-433C9.3, AC025263.3, PTMAP4, RP11-481L19.3, TRGV3, OR5BK1P, API5P2, AC096579.13, BMS1P7, SLC25A24P1, RP11-303G3.6, AKR1C8, LRRC77P, RPL23AP1, CTD-2547E10.6, RP11-50E11.2, SEC16B, RP11-128B16.5, NBPF5P, AC130709.1, TMEM247, CEACAM20, CTXN2, ANTXRL,
TRGV1, DEFB109B, RP11-84A14.6, TRBV27, PPP1R2P1, RP11-586K12.13, SPTLC1P1, RP11-440I14.4, MOXD2P, NBPF6, UBE2L2, AC010547.9, CRHBP, ENPP7P2, PDZK1P1, OOSP1, RP11-262H14.11, RBMY2TP, RP11-345F18.1, RP11-403I13.9, OR8B1P, CD99P1, PARGP1, MRPS6P2, RP11-1223D19.2,
ST3GAL1P1, ENPP7P7, VENTXP6, NBPF7P, CPLX3, GS1-600G8.4, BP-2171C21.2, KRT89P, RP11-64D22.5, LILRP2, ENPP7P4, RP11-382B18.5, TRBV11-1, PGBD4P3, RP11-146B14.1, GPR79P, FMO2, CYP4F23P, AC144568.4, HMGN2P28, AP002884.2, HMGN2P47, CH17-478G19.2, ENPP7P3, HSFY2,
PFN1P3, SULT1A3, RP11-206L10.8, RP11-141C7.5, SNX18P26, CDRT15, DEFB109D, UOX, RP11-885B4.2, BMS1P3, AC007228.8, CCDC196, AP1B1P1, RP11-343C2.9, RP11-23J9.6, FAM187B2P, ZBTB32, RP5-1059H15.1, UBE2L4, AC010642.2, RP11-123K3.4, RP11-83J16.3, RP11-690I21.3, RP11-403I13.4, TRGV5,
C5orf67, XX-FW81066F1.2, OR5BT1P, RBMY2EP, NIPA2P1, RRN3P2, RP11-157L3.6, HNRNPA1P7, AC073464.7, TMEM238L, MYH1, BMS1P21, FOXD3, ZBTB45P1, FAM74A3, BMS1P2, CCDC179, OR10Y1P, RP11-369J21.13, RP11-12A20.11, FUT4, PIK3R6, RP1-172N19.1, NLRP3P1, RNY4P13,
IFNWP19, AC007283.4, RP11-741G21.1, SLC6A21P, PFN1P9, HCG22, RP11-508N22.9, RP11-505K9.4, PRSS51, HNRNPA1P9, IL36RN, RP11-141C7.2, HMGN2P20, RP11-77K12.5, GLUD1P6, RP11-848G14.2, SLC25A24P2, RP11-474N8.9, RPL23AP18, AC114737.3, ESRRAP2, ABCB1, PFN1P4, RP11-550I24.3, GPR65,
MGAM2, RP5-937E21.8, FADS2B, ACSM4, ACKR5, PAGE5, IL2RA, AC027682.1, AC090958.5, CHRNB2, SMURF2P1, RP13-210D15.9, RP11-402G3.5, OR5BA1P, RP11-236F9.2, CTD-2134P3.2, RP3-465N24.5, RP11-576N17.3, FAM25A, LY6L, RPS21P4, SMIM35, RBBP4P2, RP5-875O13.7, FAM238A,
XKR7, MYADML2, CD101, CTD-2313N18.7, NME2P1, SERPINA15P, PARP4P3, MT1CP, RP11-536C10.20, RP11-453E17.3, RP11-478C6.2, PDXDC1, AC093724.2, GOLGA8M, AC005779.2, RP11-23J9.7, RP4-614O4.11, AP005242.1, SIGLEC17P, TRBV11-3, SVIL2P, STRIP1, HNRNPA1P62, AF011889.5, FBP2,
OR2A1, RP11-529I21.2, AC243587.1, HMGN2P5, RP11-495P10.9, AC213203.1, RP11-214K3.25, CTC-295J13.3, XXBAC-BPG181B23.6, ACTN3, OR8T1P, RP11-55J15.2, RP11-454P7.3, RPL23AP51, TRGV2, RP11-250H24.2, KDM4E, RTL1, RP11-392E22.5, HMGN2P27, RP11-58C22.1, LDHAL6B, FAM27B, MED28P7, CALR4P,
CTC-479C5.6, OR2A42, RPSAP41, FAM91A3P, AP003419.11, ZP3RP, FIGNL2, PTCHD3P1, SNX18P2, ZNF839P1, PPP2R2D, PCBP2P1, NUP210P3, DNMT3L, FAM25G, HMGN2P35, YTHDF3, RP5-875O13.6, KRTAP5-2, CYP4F25P, RP11-212P7.1, RP11-574E24.3, LMAN1L, PRAC2, RBBP4P1,
CSPG4P13, C3orf85, PCBP2, RPS9P1, IGKJ2, TRGV8, MRPL35P2, RPL7P60, RP11-98L12.2, RPL23AP11, OR56B4, RP11-403P17.5, LYZ, PFN1P6, IL9R, TLX1, RP11-368M16.7, GS1-259H13.13, CPSF1P1, OR52H2P, AC055876.1, IGKC, UBE2Q2P6, RP11-23J9.3, RP3-511B24.5

Transcription factor: ZNF831 (zinc finger protein 831)
